GO term: regulation of protein ubiquitination
Species: Drosophila melanogaster
Database: Gene Ontology annotations
Description: Any process that modulates the frequency, rate or extent of the addition of ubiquitin groups to a protein.
Identifier: GO:0031396
Parent terms: is a regulation of protein modification by small protein conjugation or removal
Regulates: regulates protein ubiquitination
Child terms with annotated genes: negative regulation of protein ubiquitination (2); positive regulation of protein ubiquitination (13)
Aspect: biological process
Evidence codes: IMP mutant phenotype

Genes annotated directly (4):
- Atg8a (Autophagy-related 8a): involved in, IMP PMID:17435236
- bchs (blue cheese): involved in, IMP PMID:17435236
- car (carnation): involved in, IMP PMID:17435236
- rb (ruby): involved in, IMP PMID:17435236

Further genes annotated to more specific terms (15):
- FipoQ (F-box involved in polyQ pathogenesis)
- Cul1 (Cullin 1)
- Rack1 (Receptor of activated protein kinase C 1)
- Diap2 (Death-associated inhibitor of apoptosis 2)
- fu (fused)
- Diap1 (Death-associated inhibitor of apoptosis 1)
- CG4911 (uncharacterized protein)
- dod (dodo)
- STUB1 (STIP1 homology and U-box containing protein 1)
- CG30496 (uncharacterized protein)
- FANCI (Fanconi anemia complementation group I)
- CG8209 (uncharacterized protein)
- Rabex-5 (Rabaptin-5-associated exchange factor for Rab5)
- rpr (reaper)
- Ndfip (Nedd4 family interacting protein)
